Organism: Mus musculus
Source: Gene Ontology annotations
Aspect: biological process
Further genes annotated only to more specific terms: 311
Evidence codes: IMP mutant phenotype; ISO sequence orthology

Genes annotated directly (6):
- Enpp1 (ectonucleotide pyrophosphatase/phosphodiesterase 1): involved in, IMP PMID:31666661
- Ifng (interferon gamma): involved in, ISO
- Col6a1 (collagen, type VI, alpha 1): acts upstream of or within, IMP PMID:23437220
- Drgx (dorsal root ganglia homeobox): acts upstream of or within, IMP PMID:11498051
- Tmc7 (transmembrane channel-like gene family 7): involved in, IMP PMID:38568807
- Trpv1 (transient receptor potential cation channel, subfamily V, member 1): acts upstream of or within, IMP PMID:12161756

GO term: sensory perception of mechanical stimulus
The series of events required for an organism to receive a sensory mechanical stimulus, convert it to a molecular signal, and recognize and characterize the signal. This is a neurological process.
Identifier: GO:0050954
Synonyms: mechanosensory perception; perception of mechanical stimulus
Parent terms: is a sensory perception
Child terms with annotated genes: sensory perception of sound (275); detection of mechanical stimulus involved in sensory perception (54); sensory perception of touch (10)
